Gene set: MP_INCREASED_SUSCEPTIBILITY_TO_INFECTION_INDUCED_MORBIDITY_MORTALITY
Species: Mus musculus
Database: MSigDB 2026.2.Mm, Mammalian Phenotype Ontology
Description: increased likelihood that an organism will display the expected moribund state caused by a pathogenic invasion or from components of or toxins produced by pathogens
Exact source: MP:0009787

Members (185):
Ace2, Adamdec1, Adh5, Agbl4, Agbl5, Aicda, Aim2, Ank1, Apcs, Aqp4, Ash1l, AW112010, B2m, Batf2, Bpifa1, Btk, C3, C4b, Cabin1, Camp, Cav1, Cblif, Ccl2, Ccr1, Ccr2,
Cd1d1, Cd209b, Cd274, Cd36, Cd47, Cftr, Cgas, Cimap2, Clec12a, Clec4d, Clec4n, Copg1, Coq6, Cr2, Ctsg, Cx3cr1, Cxcr4, Cyrib, Ddx60, Dhx58, Diaph1, Dpp4, Ebi3, Egfr, Elane,
Fbxo7, Fcmr, Fcna, Fcnb, Flt3, Foxn1, Fpr1, Gbp2, Gbp2b, Gbp7, Gpr15, Gsdma, Gsdmd, Gt(ROSA)26Sor, Hamp, Hcfc2, Hmox1, Hrh1, Ifit1, Ifit2, Ifitm3, Ifnar1, Ifng, Ifngr1, Il12b,
Il13, Il15, Il17a, Il17re, Il1b, Il1r1, Il22, Il23a, Il27, Il34, Il36g, Il4, Il6, Irf7, Irgm2, Jak3, Kcnj8, Klra8, Lao1, Lif, Lrrc55os, Lrrc8e, Lst1, Lta, Ltb,
Mapkapk2, Marchf2, Marchf3, Mavs, Mir146, Mmp9, Morrbid, Msr1, Muc4, Muc5b, Myd88, Ncoa3, Ncr1, Neurl3, Nfkb1, Nfkbia, Nkg7, Nlrc4, Nlrp6, Nlrp9b, Nod2, Nos3, Pgap4, Pglyrp1, Pias1,
Pilra, Pklr, Plat, Prf1, Psmb10, Ptgdr, Rdur, Rhbdf2, Rigi, Rnf115, Rnf144a, Rorc, Sarm1, Selenok, Serpinb1a, Serpine1, Sertad3, Sfn, Slamf6, Slc29a3, Slfn2, Snrnp40, Snx8, Socs4, Sp140,
Stat1, Stat2, Stat4, Sting1, Stk38, Tbk1, Tfeb, Tfpi2, Ticam1, Tlr2, Tlr3, Tlr4, Tlr9, Tmem268, Tnf, Tnfrsf1a, Trim14, Trim35, Trim38, Trim41, Trim65, Trim8, Trpm2, Trpv2, Tyk2,
U90926, Ubl7, Usp18, Usp20, Xaf1, Yod1, Zcchc3, Zdhhc1, Zfp292, Zup1
